Disease: penile disease
Species: Homo sapiens
Database: Rat Genome Database disease ontology annotations
Description: Pathological processes involving the PENIS or its component tissues.
Identifier: DOID:1529
Synonyms: penile diseases; penis disease; penis diseases
Parent terms: is a male reproductive system disease
Child terms with annotated genes: hypospadias (84); anogenital venereal wart (28); phimosis (6); Peyronie's disease (2); bowenoid papulosis (2); Penile Neoplasms (7); MORM Syndrome (1); priapism (3)
Evidence codes: EXP inferred from experiment

Genes annotated directly (3):
- ATRX (ATRX chromatin remodeler): EXP from CTD PMID:19291773
- INPP5E (inositol polyphosphate-5-phosphatase E): EXP from CTD PMID:19668215
- POMC (proopiomelanocortin): EXP from CTD PMID:1358647

Further genes annotated to more specific terms (128):
SOX9 CTLA4 KAT6B IL12B FGF10 IL2 PRR12 HOXA13 MTOR VARS2 IL21 CCND1 IL6 DNMT3A BCL2 PPBP IL10 DYRK1A EP300 MYD88 TOP2A HOXD13 COMMD8 TNFRSF18 SMAD3
NCR1 FOXG1 IL4 PDCD1 TP63 WDR45 IFNA6 ZFX ETS1 CDH11 PHF6 TRRAP RPH3A KLRK1 TP53 RLIM USP7 FGF8 MIR494 FSCN3 SDHA USP9X SYVN1 CIC GSTT1
DGKK PTGES TLR3 CHD7 PIK3CA PTPN6 KMT2A CHAMP1 DDX46 TGFB1 BIRC3 SBDS ESR2 CBS HUWE1 KRAS CUL4B SLC27A4 ANKRD11 FIG4 ZEB1 SERPINF1 GLI3 GSTM1 TLR4
FOXP3 HRAS HSD3B2 CCL20 TCF20 NF1 KCTD1 CC2D2A ARCN1 MIR200C KDM3B CYP1A1 TLR7 SND1 ADA2 TLR2 MT-TL1 NONO PACS1 BAZ2B KIF1A CAMTA1 WNT8A SPOP TLR9
HDAC2 NOTCH2 MID1 PUF60 HHIP NEDD4L TNF F13A1 ATF3 TLR8 AR FGFR2 MAPK8 FOS MAMLD1 SRD5A2 WNT11 NR5A1 BIRC2 SETBP1 CD8A PTPN11 MDM2 OGT ACOX1
QARS1 AKR1C2 LOC107126288
